Organism: Homo sapiens
Source: DGIdb

Targets (4):
- ADORA1 (adenosine A1 receptor): inhibitor; ChEMBL, GuideToPharmacology, TTD
- ADORA2A (adenosine A2a receptor): inhibitor; GuideToPharmacology
- ADORA2B (adenosine A2b receptor): inhibitor; GuideToPharmacology
- ADORA3 (adenosine A3 receptor): inhibitor; GuideToPharmacology

Compound: DERENOFYLLINE
